Organism: Drosophila melanogaster
Source: Alliance of Genome Resources curated wild-type expression

Genes expressed here (1):
- Proc (Proctolin): (third instar larval stage, immunohistochemistry) PMID:14750150

Structure: PM neuron
Neuron that is part of a cluster of 10-12 eagle (FBgn0000560) expressing neurons deriving from multiple neuroblasts. These neurons develop form the same cluster as EG neurons, but leave the cluster in early stage 13. At embryonic stage 15, these neurons are found just medial to the EG cluster, both anterior and posteriorly.
Identifier: FBbt:00001580
Parent terms: is a larval neuron
